ceh-6 (Homeobox protein ceh-6)
Caenorhabditis elegans, TFLink, small- and large-scale evidence

Targets (22):
- ajm-1 (Apical junction molecule;Apical junction molecule ajm-1)
- uba-5 (Ubiquitin-like modifier-activating enzyme 5)
- atx-2 (Ataxin-2 homolog;Sm domain-containing protein)
- rnf-121 (E3 ubiquitin ligase rnf-121)
- clec-53 (C-type lectin domain-containing protein)
- rpl-3 (Large ribosomal subunit protein uL3)
- nrde-2 (Nuclear exosome regulator NRDE2)
- nhr-255 (Nuclear Hormone Receptor family)
- sre-23 (Serpentine Receptor, class E (Epsilon))
- plrg-1 (Pleiotropic regulator 1)
- gcy-33 (Soluble guanylate cyclase gcy-33;guanylate cyclase)
- ears-2 (Nondiscriminating glutamyl-tRNA synthetase EARS2, mitochondrial)
- atad-3 (ATPase family AAA domain-containing protein 3)
- spcs-3 (Signal peptidase complex subunit 3)
- sre-1 (Serpentine receptor class epsilon-1)
- spe-48 (UBA domain-containing protein)
- mom-1 (Protein-serine O-palmitoleoyltransferase porcupine)
- twk-5 (Potassium channel domain-containing protein)
- mrps-28 (Mitochondrial Ribosomal Protein, Small)
- lev-9 (Protein lev-9)
- tasp-1 (TASPase homolog)
- chst-1 (Carbohydrate sulfotransferase chst-1)
